# Stemcell_Lee08_21genes

Organism: Homo sapiens
Source: GeneSigDB
Tissue: Stem Cell
Study organism: Human
Platform: Agilent Array (custom)
Source paper: PMID 18245461, SuppTable21

Supplementary Table 2. Differentially expressed proteins relating to RNA post transcriptional modification

Genes (19):
- DHX16 (DEAH-box helicase 16)
- CSTF1 (cleavage stimulation factor subunit 1)
- COIL (coilin)
- PCMT1 (protein-L-isoaspartate (D-aspartate) O-methyltransferase)
- EXOSC8 (exosome component 8)
- BOP1 (BOP1 ribosomal biogenesis factor)
- METTL1 (methyltransferase 1, tRNA methylguanosine)
- PPIG (peptidylprolyl isomerase G)
- ACIN1 (apoptotic chromatin condensation inducer 1)
- SLBP (stem-loop histone mRNA binding protein)
- PA2G4 (proliferation-associated 2G4)
- GRSF1 (G-rich RNA sequence binding factor 1)
- PABPC1 (poly(A) binding protein cytoplasmic 1)
- SF3A1 (splicing factor 3a subunit 1)
- GEMIN5 (gem nuclear organelle associated protein 5)
- NXF1 (nuclear RNA export factor 1)
- RAE1 (ribonucleic acid export 1)
- FBL (fibrillarin rRNA 2'-O-methyltransferase)
- RNGTT (RNA guanylyltransferase and 5'-phosphatase)
